# SAFB (scaffold attachment factor B)

Organism: Homo sapiens
Source: ChEA3 tissue library, liver
Content: genes co-expressed with the factor in samples of this tissue

Co-expressed genes (300):
SAFB2, DAZAP1, SRRT, ACIN1, HNRNPM, PTBP1, ILF3, CNOT3, U2AF2, CTB-50L17.10, RANBP3, CCAR2, DHX38, OTUD5, GGA3, SNRNP200, SMPD4, RBM10, CIZ1, PELP1, ATXN2L, CSNK1D, SUGP2, KHSRP, FUS,
AKAP8, SMARCA4, ARFGAP1, WDR27, RABL6, SETD1A, PPP2R3B, SIN3B, ZC3H18, CSNK1G2, TRIM28, AKAP8L, TNPO2, SF3B2, KDM5C, MTA1, EP400, TOP3B, MED24, SUPT5H, NUCLEOLIN, ERCC3, UBA1, DDX23, CAD,
ATAD3B, GRIPAP1, ZNF384, AKAP17A, MED12, DIDO1, HNRNPL, ATP13A1, ZMYND19, TCERG1, TCOF1, HNRNPD, KLHDC4, NOP2, DDX51, CDK16, SFSWAP, GTF3C1, ZMYM3, CPSF1, GCN1, TAF1C, PRKCSH, USP11, CHERP,
SAP130, TBC1D10B, NPIPA1, ASXL1, WDR6, CACTIN, EIF3B, TPD52L2, BCORL1, HMGXB3, RNF40, SART3, ATG4B, KRI1, SNAPC4, PTOV1, MAPK8IP3, MAU2, CCDC93, CASC3, NONO, XAB2, MYBBP1A, BAZ2A, ANKRD11,
SPINDOC, WASH2P, SLC7A6OS, CLASRP, TRMT1, MYO9B, PKN3, PRPF6, FOXK2, PRPF8, PPM1G, NDOR1, CDAN1, MAML1, MACROH2A1, PPP1R12C, SH3GL1, DCAF15, HNRNPA0, THOC5, LARP1, FANCA, NUP188, MAST2, BRD8,
CCDC137, EWSR1, PI4KAP2, FGD1, TTLL4, GTF2F1, TAOK2, FTSJ3, SLC26A11, CHAF1A, METTL3, PRRC2A, PABPN1, PRRC2B, NELFB, MAP2K2, LSM14B, JMJD6, PKN1, GGA1, SH2B1, NASP, ZNF263, HSP90AB1, DDX42,
TMEM94, CDK11A, IGF2BP1, PKD1P6, MSTO2P, DDX11, IWS1, NCOA5, STX16, ATAD3A, PLCG1, SENP3, DHX16, NFRKB, DVL2, FXR2, ANP32B, ANAPC2, AP3D1, GTF3C5, MLLT1, KIF7, SETD5, PDCD11, KHDC4,
QSOX2, TSC1, DOT1L, CHTF18, BRPF1, JADE2, DVL3, RP11-22B23.1, GNAS, EGFL8, ARHGAP39, EHMT2, STIP1, POLR3E, TRIP10, EHMT1, DHX37, PPP6R1, BRD1, PSMD3, NISCH, CBX2, ARHGAP17, SCMH1, ZNF276,
CHST10, FAM50A, BRD9, EDC4, ANKS3, CAPN10, DMAP1, DDX27, MINK1, RCC2, ZNF142, RAB35, TAF4, COLGALT1, NOC2L, UHRF1, RAVER1, HNRNPH3, MTA3, E4F1, QRICH1, PSMC3IP, ABCF1, HNRNPA2B1, RAD54L,
ZNF251, SUPT7L, PIAS4, GGA2, SNRNP70, HNRNPAB, HNRNPUL1, QARS, MAP4K4, TMEM201, MCM3, RRP1B, HCFC1, KCND1, POLDIP3, INCENP, ANKZF1, SRRM2, ANKLE2, SF1, YTHDF1, SBF1, FNBP4, NLGN3, DDX54,
MYBL2, LAS1L, DHX34, POFUT2, USP36, RNF44, CXXC1, SOX12, BAG6, MOGS, GNB3, AXIN1, BRD2, DNMT1, PIK3R2, LIG1, CNTROB, SLC26A6, DROSHA, POLE, AC138969.4, KDM1A, SLC12A4, DDX55, DHX30,
PBX2, IFT172, LONP1, UBE2M, PRPF4, LMNB2, ZNF335, AATF, WASH6P, RHOT2, SUGP1, CDT1, IGF2BP2, ALYREF, NSUN2, CDK11B, BRD4, CARM1, PGS1, CCDC9, ALOX12B, KHDRBS1, MAP3K10, CUL7, ZBTB40
